sulfatide binding
Caenorhabditis elegans, Gene Ontology annotations

Binding to sulfatide, also known as 3-O-sulfogalactosylceramide, SM4, or sulfated galactocerebroside. Sulfatide is a class of sulfoglycolipid, which are glycolipids that contain a sulfate group.

Identifier: GO:0120146
Synonyms: 3-O-sulfogalactosylceramide binding; SM4 binding; sulfated galactocerebroside binding
Parent terms: is a glycolipid binding
Aspect: molecular function
Evidence codes: IPI physical interaction

Genes annotated directly (1):
- manf-1 (Mesencephalic astrocyte-derived neurotrophic factor homolog): enables, IPI with galactosylceramide sulfate PMID:29497057
